# FOXL1 (forkhead box L1)

Organism: Homo sapiens
Source: ChEA3 tissue library, cervix
Content: genes co-expressed with the factor in samples of this tissue

Co-expressed genes (300):
FOXC2, TTC21A, CABLES2, MCCD1, CAND2, TP53TG5, DUSP4, SPATA32, CFAP141, SLC25A2, KLF10, AC019206.1, BEST4, TTLL9, NUAK2, PROZ, RP11-745A24.1, CTC-571O20.1, KRT8P29, KRABD2, TUBB1, TMEM190, RPL29P14, SNAPC5, MAP2K3,
RP11-744K17.8, HMGB3P5, GSTO2, DNM1P38, RPSAP71, RP11-779O18.2, TEX101, HNRNPA3P9, PRKCE, KLB, DIPK1A, RP11-434I12.5, RP11-22C8.1, METTL25B, PI4K2A, RP11-713C19.1, KLF3P2, FABP2, ADAMTSL4, RP11-849F2.7, SYS1, DENND2B, RPL7P35, PRR13P4, RP11-59D5__B.3,
RPS23P5, MOCS3, AK3P5, ISG20L2, FAM181B, AKR1B1P6, MLLT11, DRC9, MRPL32P1, AC083855.5, SLA2, KCNJ18, RP11-201O14.2, TPRKBP1, MCF2L, ITIH1, PCID2, RPL15P4, AC008759.1, RP13-672B3.5, GNAT1, SLC10A1, RP11-548K12.1, RP11-739N20.3, SPDYE2B,
TRPS1, CELA2A, BTBD18, CA14, ITPRIP, METRNL, NUP210L, BNIPL, B3GAT3P1, INF2, CFAP74, CMIP, MECOM, RP11-478H13.4, RP11-117N2.2, ARL10, GP1BA, GNB3, OLFM1, COLEC11, AP000662.9, MTRNR2L11, RP11-534P19.1, GNG7, RP11-294J22.5,
SEBOX, RP11-79P5.10, LAGE3P1, SH2D2A, RP5-930J4.5, SSX7, RP11-472E5.3, OR7E23P, RP11-559N14.6, MED28P1, AP001425.14, CTC-308K20.3, RPL29P2, MAMSTR, TMOD4, TBXT, CHRNG, RP11-184C23.4, PGBD5, GNAL, RP11-313H3.1, ONECUT1, CELA2B, RP11-466G12.3, OPALIN,
CMKLR2, RP4-597N16.1, RBM4, CYCSP52, ESRRG, SLC23A1, CRIPTOP2, COL23A1, BICD1P1, RP11-59H1.1, TMBIM7P, RP11-134G8.2, WDR95P, RP11-179H18.8, PRR13P2, SLC26A5, DUSP5, RBPJL, MATN4, MGAT4C, RP11-681L4.2, PKLR, RP11-681L4.1, MRPL53P1, FAM86B3P,
RP3-522J7.5, ZNF530, RP11-98D18.7, CRB2, VHLL, AC020550.7, AC073072.6, RP11-618M23.1, C1orf56, ALG1L13P, AC064836.3, AC073657.1, OR6X1, CSNK1E, ODF4, PABPC1P1, FCAMR, RP11-365D23.2, ZMYND19P1, DNM1P34, MKI67P1, FHL2, HIGD1AP13, MROH2A, RP11-294L11.1,
CPN2, RPS20P21, SFTPA1, RP11-255B23.1, PATL2, RPL31P52, FTLP8, RP11-479I16.2, ZNF408, SSR4P1, CAPN12, CTB-10G5.1, CH17-124M20.1, PHF19, AC064853.3, CHMP1B, ITGB1BP2, CSRNP1, SOWAHD, MPL, FCF1P6, COX6CP11, RP11-1109M24.12, EPGN, CDC42EP2,
AC092066.6, ZNF304, QRFP, RP11-384A12.1, DPRXP1, MTND1P9, ARRDC3, LIF, ANKLE1, RP11-1167A19.6, RP11-158M2.6, ADAM5, FSHR, ERVW-2, NIFKP9, PHOX2B, TMCO2, RP11-339F13.2, JMJD6, RP11-779O18.4, KRT18P35, GARIN4, RPL23AP30, AC010522.1, SCN3B,
OR11M1P, BHLHE40, KIF17, CTC-311G1.1, TTC24, FNDC7, LEKR1, RP11-546B8.1, CACNG5, LDLRAD4, AMPD1, CH507-254M2.4, CTB-96E2.2, HSPE1P12, RP11-397P13.6, SLC25A44, SLC6A13, HIF1AP1, SLC25A39P2, MYL6BP1, THEMIS3P, IFNA7, ACE3P, BCL3, TUBD1,
AC005477.1, ABCG8, ST6GALNAC2, CYCSP2, EGR1, NDUFB4P8, COX6B2, RPL39P5, LEAP2, GNAI2P2, AC073072.1, HLA-V, AC138744.2, OR10B1P, NDUFB8P2, ANKRD20A19P, ATP2B2, RP11-270F18.2, KARS1P2, AP000648.6, SLC9A3P3, NDUFB10P1, TEX13C, COL25A1, GGCX,
RP11-5P18.1, RP11-391L3.5, GHSR, CYTH1, COX4I1P1, AC079753.4, SLC8A3, RP11-574K11.27, RP11-6F2.3, RP11-486O13.5, THRSP, CSTF2T, RAPSN, AMOTL2, CIMAP1A, DLEC1P1, SMNDC1, THRAP3P1, RP11-40B20.1, PSD, WDR38, RP11-756P10.7, RPL7AP65, TKTL2, RP11-712L6.8
